several
Homo sapiens, Harmonizome dataset GeneRIF Biological Term Annotations

Set type: biological term
Association: gene-biological term associations from literature-supported statements describing functions of genes
Measurement: association by literature curation

Genes (1472):
A4GALT AATF ABCA1 ABCA12 ABCA3 ABCA4 ABCB1 ABCB11 ABCC1 ABCC10 ABCC11 ABCG2 ABCG5 ABCG8 ABL1 ABL2 ACAT1 ACE ACE2 ACHE ACO1 ACP3 ACSL6 ACTA1 ACTG2
ACVR1B ACVRL1 ADA ADAM10 ADAM17 ADAM33 ADAMTS1 ADAMTS13 ADAMTS4 ADAR ADCYAP1 ADIPOQ ADIPOR1 ADIPOR2 ADM ADORA2A ADRA2C ADRB1 AFP AGER AGO2 AGT AGTR1 AHR AICDA
AIM2 AIRE AKAP1 AKR1C2 AKT1 AKT2 ALB ALCAM ALK ALOX5 ALPL ALYREF AMH ANGPT2 ANKH ANKRD42 ANKRD6 ANPEP ANXA2 ANXA6 AOX1 AP2M1 AP4M1 APC APEX1
APH1A APLN APOA1 APOA5 APOB APOBEC3F APOBEC3G APOC3 APOE APOH APP AQP2 AQP4 AR ARAP1 ARC ARHGAP21 ARHGEF1 ARL6 ARMS2 AS3MT ASCC3 ASIP ASL ASS1
ASTL ASXL1 ATAD3A ATAD3B ATL1 ATM ATP1A2 ATP1A3 ATP6AP2 ATP6V0A2 ATP7A ATP7B AVP AXL B4GALNT2 BACE1 BACE2 BACH2 BAD BAG1 BAK1 BAZ1B BCAM BCAR1 BCAT1
BCHE BCL10 BCL11A BCL2 BCL2L1 BCL2L11 BCL3 BCL6 BDKRB2 BDNF BGLAP BGN BHLHE40 BID BIK BIN1 BIRC3 BMAL1 BMAL2 BMF BMP2 BMP4 BMP6 BMP7 BRAF
BRAP BRCA1 BRCA2 BRD2 BRD3 BRMS1 BST2 BTG2 BTLA C3 CA13 CA7 CA9 CACNA1A CACNA1E CALM1 CALR CAMP CANX CAPG CAPN1 CAPN3 CARD10 CARD14 CASP1
CASP3 CASP8 CASR CAV1 CBS CCDC50 CCL1 CCL13 CCL19 CCL2 CCL20 CCL5 CCL8 CCN1 CCN2 CCN3 CCN6 CCNA1 CCND1 CCND3 CCNE2 CCR1 CCR2 CCR5 CD14
CD24 CD247 CD27 CD274 CD276 CD28 CD33 CD34 CD36 CD3G CD4 CD40 CD40LG CD44 CD63 CD74 CD81 CD82 CD86 CD9 CDA CDC16 CDC23 CDC25C CDC42
CDC6 CDCP1 CDH1 CDH5 CDK1 CDK18 CDK2 CDK4 CDK5 CDK8 CDKN1A CDKN1B CDKN2A CDKN2B CDKN2B-AS1 CDNF CDT1 CEACAM1 CEACAM5 CEBPA CEBPB CEBPG CENPA CES1 CES2
CES3 CFH CFLAR CFTR CGA CHD1L CHD4 CHD8 CHEK1 CHEK2 CHGA CHI3L1 CHIA CHRFAM7A CHRM2 CHRNA5 CHRNA7 CKAP4 CLEC4E CLEC7A CLK1 CLN5 CLOCK CLPTM1L CLPX
CLTC CMPK1 CNDP1 CNOT1 CNR1 CNR2 COL1A1 COL1A2 COL3A1 COL6A1 COL6A4P1 COL8A2 COLEC12 COMP COMT COPS5 COQ7 CPD CR1 CRABP1 CREB1 CREBBP CREG1 CRH CRHR1
CRP CSF2 CSF2RA CSF2RB CST3 CSTB CTC1 CTCF CTNNB1 CTNNBIP1 CTNND1 CTSK CUX1 CXADR CXCL10 CXCL12 CXCL8 CXCR1 CXCR2 CXCR4 CYB5R3 CYBA CYCS CYLD CYP19A1
CYP1A1 CYP1A2 CYP1B1 CYP21A2 CYP27A1 CYP2A6 CYP2C9 CYP2S1 CYP3A4 CYP7A1 DAOA DAXX DCK DCLK1 DCN DDAH2 DDR1 DDX17 DDX21 DDX39B DDX5 DDX6 DEFA5 DEFB1 DGKB
DHCR7 DIABLO DIO3 DISC1 DKK1 DLC1 DLG1 DLG4 DLGAP3 DLX5 DMC1 DMD DMPK DMTN DNAAF4 DNAJB6 DNASE1L1 DNASE1L2 DNMT3A DNMT3B DOCK8 DOK5 DPP4 DRD2 DSG2
DTNBP1 DUOX2 DYRK1A E2F1 E4F1 EBAG9 EBF1 ECHS1 EDN1 EDNRB EEF1A1 EEF2 EEF2K EFNB1 EGF EGFR EGR1 EIF2AK2 EIF2B4 EIF3A EIF4E EIF4G1 ELAVL1 ELK1 ELN
ELOVL4 EMD EME1 ENG ENPEP ENPP2 ENSA EPAS1 EPCAM EPHA2 EPHB2 EPHB4 EPM2A EPO EPOR ERAP1 ERBB2 ERBB4 ERCC2 ERG ESR1 ESR2 ESRRA ETV5 ETV6
EWSR1 EXO1 EXOSC10 EZR F10 F11R F3 F8 F9 FABP7 FADD FAM167A FAM20C FAM3C FANCM FAS FASLG FBLIM1 FBXO45 FBXO7 FBXW7 FCAR FCER1A FCER2 FCGR1A
FDFT1 FEN1 FER FFAR2 FGA FGB FGF1 FGF2 FGFR1 FGFR2 FHIT FHL1 FIG4 FKBP5 FKRP FLCN FLT1 FLT3 FMNL1 FMR1 FN1 FOS FOSB FOXA1 FOXE3
FOXF1 FOXH1 FOXO1 FOXO3 FOXP1 FOXP2 FOXQ1 FRZB FSHR FST FTO FUS FUT2 FXYD3 FZD1 FZD4 FZD5 FZD6 GAA GABBR1 GABRA1 GABRR1 GAD1 GALC GATA1
GATA3 GATA6 GBA1 GBE1 GC GCH1 GCK GEMIN2 GEMIN6 GFI1 GFRA1 GHR GHRL GHRLOS GIGYF2 GIPC1 GJB1 GJB2 GJD2 GLP1R GLRX3 GNA12 GNA13 GNAQ GNAS
GNAT3 GNL3 GNLY GNRH1 GNRHR GOLGA2 GP6 GPHN GPR33 GPR55 GPX1 GRB2 GREB1 GRM1 GRM2 GRM3 GSK3A GSK3B GSR GSTM1 GSTP1 GSTT1 GTF2B GTF2I GZMB
H2AX HABP4 HBA1 HBA2 HBB HBEGF HBS1L HCN2 HDAC1 HDAC6 HES1 HFE HGF HHEX HIF1A HINFP HLA-A HLA-B HLA-DPB1 HLA-DQA1 HLA-DQB1 HLA-DRB1 HLA-E HLA-F HLA-G
HMGB1 HMOX1 HNF1A HNF1B HNMT HNRNPA1 HNRNPA2B1 HNRNPK HOXA10 HOXA7 HOXA9 HOXB13 HOXB9 HP HRAS HRK HSD17B10 HSD17B4 HSP90AA1 HSP90AB1 HSPA1A HSPA5 HSPA8 HSPB1 HTR1A
HTR2A HTRA1 HTRA2 HTT HYOU1 IDH1 IDH2 IDO1 IDS IFIH1 IFITM1 IFITM2 IFITM3 IFNA1 IFNB1 IFNG IFNL1 IFNL2 IFNL3 IFT140 IGF1 IGF1R IGFBP1 IGFBP2 IGFBP3
IGFBP5 IGH IHH IKBKB IKBKG IKZF1 IL10 IL13 IL17A IL18 IL19 IL1B IL1R1 IL1RN IL2 IL20 IL23R IL27 IL2RB IL2RG IL3 IL31 IL32 IL33 IL33R
IL3RA IL4 IL5 IL6 IL6R IL9R IMPDH2 ING1 INHBA INSL3 INSR IPO5 IRAK1 IRAK4 IRF3 IRF5 IRF6 IRS2 ISG15 ISM2 ISYNA1 ITCH ITGA2 ITGA3 ITGA6
ITGB1 ITGB3 ITGB4 ITPR1 ITPR3 IVL JAG1 JAK1 JAK2 JAM3 JTB KANK1 KCNA1 KCND3 KCNE1 KCNH2 KCNIP2 KCNJ11 KCNJ3 KCNJ5 KCNQ1 KCNQ3 KCNS1 KDM1A KDM6A
KDR KDSR KHDC3L KIAA0040 KIR2DS5 KIT KITLG KL KLF2 KLF3 KLF4 KLF6 KLK12 KLK13 KLK14 KLK2 KLK3 KLRK1 KMT2C KRAS KRT5 KRT7 LACRT LAMB2 LAMC1
LAMC2 LAT LCK LCN1 LCN2 LCP1 LCP2 LEFTY2 LEP LEPR LGALS1 LGALS13 LGALS2 LGALS3 LGALS4 LGI4 LIF LIFR LINGO1 LMAN1 LMNA LMNB1 LMO2 LOC643387 LOXL2
LPL LRG1 LRP1B LRRC7 LRRK2 LTA LTA4H LTB LTF LY75 LZTS3 MAD2L2 MAGEC2 MAGEL2 MALAT1 MAOB MAP3K14 MAP3K7 MAP4K4 MAPK1 MAPK11 MAPK3 MAPK8 MAPKAPK5 MAPT
MARVELD1 MBD4 MBNL1 MC2R MC4R MCAM MCL1 MCM2 MCM3 MCM4 MDM2 MDM4 MECP2 MED15 MED28 MEF2A MEF2C MEIS1 MEN1 MEP1A MEP1B MET METTL21A MFN1 MFN2
MFSD2A MGMT MICA MINDY3 MIR106B MIR10A MIR122 MIR127 MIR133A1 MIR138-2 MIR139 MIR142 MIR146A MIR148A MIR155 MIR17 MIR181A2 MIR181C MIR185 MIR190A MIR199A1 MIR199A2 MIR203A MIR20A MIR21
MIR221 MIR222 MIR23B MIR26A1 MIR27B MIR30D MIR31 MIR488 MIR9-1 MKI67 MKNK1 MLANA MLH1 MLLT3 MMP1 MMP12 MMP2 MMP3 MMP9 MOCS1 MOCS2 MPG MPO MRPL41 MRTFB
MS4A2 MSH2 MSI1 MSLN MSN MST1R MSTN MSX1 MT-ATP6 MT-ND5 MT1A MT1E MTA1 MTHFR MTM1 MTMR2 MTOR MUC1 MUS81 MUTYH MVK MYB MYC MYCL MYD88
MYO5A MYO5B MYOCD MZB1 NAA25 NADK2 NADSYN1 NAGPA NAMPT NAP1L1 NAP1L2 NAP1L4 NAPG NAT2 NBAS NBN NCBP1 NCBP2 NCF4 NDFIP1 NDFIP2 NEDD4 NEDD4L NEIL2 NELFA
NEURL1B NEWENTRY NFE2L1 NFE2L2 NFKB1 NGB NHEJ1 NHLRC1 NKX2-2 NKX2-5 NKX3-1 NLRC4 NLRP1 NLRP7 NODAL NOS1 NOS2 NOS3 NOTCH1 NOTCH3 NOTCH4 NOVA1 NOX3 NOX4 NPAS2
NPM1 NPPB NPSR1 NPY NPY2R NQO1 NR0B1 NR0B2 NR1H4 NR1I3 NR2E3 NR2F2 NR3C1 NR3C2 NRDC NRF1 NRG1 NRXN1 NRXN3 NSD2 NTF4 NTRK1 NTRK2 NTRK3 NUP214
NUP98 NXF1 OAZ2 OCA2 ODC1 OGA OGG1 OLR1 OPA1 OPHN1 OPN1LW OPRM1 ORAI1 ORMDL3 OSBPL1A OSM OTOF P2RX7 P2RY14 PABPC1 PABPC1L PAFAH1B1 PAH PAK1 PAPPA
PARD3 PARG PARK7 PARP1 PATJ PATL1 PAX5 PAX6 PAX8 PCK1 PCNA PCSK9 PDC PDCD1 PDCD6IP PDCL3 PDE3B PDE4D PDE5A PDE7A PDF PDGFA PDGFRA PDGFRB PDIA3
PDK2 PDLIM4 PDLIM7 PDPN PEBP1 PEG3 PEMT PER3 PEX26 PF4 PFKFB3 PFKFB4 PGAP3 PGC PGR PHACTR4 PHC1 PI4KA PIGR PIK3CA PIKFYVE PIM1 PIN1 PINK1 PKD1
PKD2 PKLR PKNOX2 PLA2G10 PLA2G2A PLA2G7 PLAAT3 PLAUR PLBD2 PLCB3 PLET1 PLG PLK1 PLS3 PLTP PML PMM2 PNKP PNP PNPO POLG POLH POLK POLL POLM
POLR3B POMC POMT1 POMT2 PON1 POU1F1 PPARA PPARD PPARG PPARGC1A PPARGC1B PPIA PPM1D PPP1R13L PPP2CA PPY PRAF2 PRDM1 PRDX4 PREX2 PRF1 PRKAA1 PRKAR1A PRKAR1B PRKCA
PRKCB PRKCD PRKCE PRKCZ PRKN PRL PRMT1 PRMT5 PRNP PROC PROK1 PROK2 PROKR1 PROKR2 PROM1 PRSS16 PRSS8 PSAP PSEN1 PSEN2 PSIP1 PSMD10 PSMD14 PSTPIP1 PTEN
PTGDR PTGER2 PTGER3 PTGER4 PTGIR PTGS1 PTGS2 PTK2 PTPN1 PTPN11 PTPN2 PTPN22 PTPRD PTPRN PWP1 PYY QKI RAB24 RAB27A RAB27B RAB34 RAB43 RAB4A RAB6A RAB7A
RAC1 RAC2 RACGAP1 RACK1 RAD21 RAD51 RAD51D RAE1 RAF1 RAG2 RANBP9 RAPGEF3 RARG RB1 RBM20 RBM5 RCN1 RCN2 RDX RECQL4 RELA RELN RENBP RET RETN
REV1 RFC1 RHD RHO RHOA RHOB RHOG RIGI RILP RIPK3 RIT2 RLN2 RNASE3 RNASEH2B RNASEH2C RND3 RNF11 RNF20 ROCK1 RPL13A RPN2 RPS19BP1 RS1 RSF1 RTEL1
RUNX1 RUNX2 RUNX3 RUVBL1 RUVBL2 RWDD3 RXFP2 RYR2 S100A10 S100A11 S100A4 S100A8 S100A9 S1PR3 SAE1 SAMHD1 SARM1 SARS1 SAT1 SATB2 SBF2 SCARB1 SCARB2 SCGB3A1 SCN5A
SCN9A SCNN1A SCNN1B SCNN1G SCX SDC1 SEL1L SELE SELENBP1 SELL SEMA3A SEMA4D SEMG2 SEPTIN2 SERPINA1 SERPINA12 SERPINA6 SERPINB3 SERPINB8 SETD6 SETDB1 SFN SFPQ SFRP1 SFRP2
SFTPA1 SFTPC SFTPD SGK1 SH2B3 SHANK2 SHBG SHOX SIRT1 SIRT3 SIRT6 SLAMF1 SLBP SLC10A2 SLC12A5 SLC13A2 SLC18A2 SLC1A1 SLC22A1 SLC22A11 SLC22A2 SLC24A2 SLC25A38 SLC26A9 SLC27A1
SLC29A4 SLC2A1 SLC2A2 SLC2A9 SLC30A4 SLC34A2 SLC40A1 SLC45A2 SLC4A1 SLC5A6 SLC6A3 SLC6A4 SLC7A5 SLC9A1 SLCO1B1 SLCO1B3 SMAD4 SMARCA2 SMARCA4 SMARCE1 SMN1 SMN2 SMPD1 SNAI1 SNAI2
SNCA SNCG SNRNP200 SNRPE SOAT2 SOCS4 SOD1 SOD3 SON SOS1 SOST SOX2 SOX4 SP1 SP100 SP110 SP3 SPAG11B SPARC SPAST SPINK1 SPP1 SQSTM1 SRC SRCAP
SRD5A1 SRD5A2 SSBP2 ST14 ST3GAL3 ST3GAL4 ST3GAL6 STAT3 STAT4 STAT5A STAT6 STH STIL STIM1 STIP1 STK11 STMN1 STOML2 STRADA STS STX1A SUFU SULT1C2 SULT1C3 SULT1E1
SUMF1 SUMO1 SUN1 SYK TACSTD2 TAF15 TAGLN TAL1 TAP2 TARDBP TBC1D3 TBC1D3F TBP TBX21 TBX3 TBX5 TBXA2R TCF7L2 TEAD4 TEK TEN1 TENM4 TERT TET2 TF
TFE3 TFPI2 TFR2 TGFB1 TGFBI TGFBR1 TGM2 THBS1 THRB THSD7B TIMP3 TJP1 TLR2 TLR3 TLR4 TLR5 TLR7 TLR9 TLX2 TMEFF2 TMEM106B TMEM132D TMOD1 TMPO TMPRSS2
TMPRSS4 TNC TNF TNFAIP3 TNFRSF10A TNFRSF10B TNFRSF11A TNFRSF11B TNFRSF1A TNFRSF25 TNFRSF8 TNFSF10 TNFSF11 TNK2 TNNI3 TNPO1 TNPO3 TOP2A TOPBP1 TOR1A TOX4 TP53 TP53BP1 TP63 TP73
TPH1 TPMT TRA TRADD TRAP1 TRB TRDMT1 TREX1 TRIB2 TRIB3 TRIM37 TRIM4 TRPC2 TRPM7 TRPV1 TRRAP TSHR TTLL5 TTN TWIST1 TWNK TYR TYRP1 UBA2 UBD
UBE2B UBE2I UCHL1 UCP3 UGT1A1 UGT1A10 UGT1A6 UGT1A7 UHRF1 ULBP2 USF1 VCAM1 VCP VCX3A VDR VEGFA VEGFB VGF VHL VIM VWF WDR36 WNK3 WNT5A WNT7A
WRN WT1 WWOX WWP1 XDH XIAP XPO1 XRCC1 XRN2 XYLT2 YAP1 YBX1 ZC3H14 ZEB1 ZEB2 ZFHX3 ZIC1 ZIC4 ZKSCAN3 ZMYM2 ZNF143 ZNF469
